Factor: ACSS2 (acyl-CoA synthetase short chain family member 2)
Species: Homo sapiens
Database: ChIP-Atlas target genes
Method: ChIP-seq peaks within 1 kb of the transcription start site, averaged over public experiments; at most 1,000 genes are listed

Genes ranked by mean peak score (11):
- NDUFS7 (NADH:ubiquinone oxidoreductase core subunit S7)
- WDR74 (WD repeat domain 74)
- OR1F1 (olfactory receptor family 1 subfamily F member 1)
- RAB11A (RAB11A, member RAS oncogene family)
- LUC7L2 (LUC7 like 2, pre-mRNA splicing factor)
- FMC1-LUC7L2 (FMC1-LUC7L2 readthrough)
- FMC1 (formation of mitochondrial complex V assembly factor 1)
- KMT2A (lysine methyltransferase 2A)
- KNL1 (kinetochore scaffold 1)
- POLG (DNA polymerase gamma, catalytic subunit)
- POLR3E (RNA polymerase III subunit E)
